lys
Homo sapiens, Harmonizome dataset GeneRIF Biological Term Annotations

Set type: biological term
Association: gene-biological term associations from literature-supported statements describing functions of genes
Measurement: association by literature curation

Genes (56):
AKR1B1, AMFR, APEX1, APOBEC3G, APOH, APP, ATP2B1, CBX1, CDK9, CMA1, CREBBP, DAZAP2, EIF5A, EIF5A2, ERCC2, F11, F8, FGB, G6PD, GABRA1, GAPDH, GC, HBA1, HDAC3, HIPK2,
KAT2A, KAT2B, KCNH2, KDM6A, KDM6B, KIT, KMT2C, KMT2D, KMT5AP1, LDLR, LTC4S, MCM3AP, ME1, MEN1, MT-TK, PGK1, PLA2G3, PLG, PRKN, SAE1, SCGB1A1, SERPINF2, STAMBP, SUMO1, TGFB1,
TGFB2, TGFB3, TGFBR2, UBA2, UBE2I, VDAC1
